GO term: photoreceptor inner segment membrane
Species: Xenopus tropicalis
Database: Gene Ontology annotations
Description: The membrane surrounding the inner segment of a vertebrate photoreceptor. The photoreceptor inner segment contains mitochondria, ribosomes and membranes where opsin molecules are assembled and passed to be part of the outer segment discs.
Identifier: GO:0060342
Parent terms: is a plasma membrane region; part of photoreceptor inner segment
Aspect: cellular component
Evidence codes: IDA direct assay

Genes annotated directly (1):
- atp1a1 (ATPase Na+/K+ transporting subunit alpha 1): located in, IDA (part of retinal rod cell; part of plasma membrane) PMID:26373354
